Organism: Macaca mulatta
Source: Gene Ontology annotations
Aspect: biological process
Evidence codes: IEA electronic annotation

Genes annotated directly: involved in, IEA (10):
- RIGI (RNA sensor RIG-I)
- CARD9 (caspase recruitment domain family member 9)
- IL17D (interleukin 17D)
- IL12B (interleukin 12B)
- IL23A (interleukin 23 subunit alpha)
- IL18 (interleukin 18)
- IL1B (interleukin 1 beta)
- PAEP (progestagen associated endometrial protein)
- ISL1 (ISL LIM homeobox 1)
- TLR9 (toll like receptor 9)

GO term: positive regulation of granulocyte macrophage colony-stimulating factor production
Any process that activates or increases the frequency, rate, or extent of granulocyte macrophage colony-stimulating factor production.
Identifier: GO:0032725
Synonyms: positive regulation of GM-CSF production; positive regulation of granulocyte macrophage colony stimulating factor production; up regulation of granulocyte macrophage colony-stimulating factor production; up-regulation of granulocyte macrophage colony-stimulating factor production; upregulation of granulocyte macrophage colony-stimulating factor production
Parent terms: is a positive regulation of cytokine production; is a regulation of granulocyte macrophage colony-stimulating factor production; is a positive regulation of protein metabolic process
Regulates: positively regulates granulocyte macrophage colony-stimulating factor production
